Organism: Bos taurus
Source: Gene Ontology annotations
Aspect: cellular component
Evidence codes: IBA biological aspect of ancestor; IEA electronic annotation

Genes annotated directly (6):
- CHMP1B (charged multivesicular body protein 1B): part of, IBA; IEA
- CHMP2B (charged multivesicular body protein 2B): part of, IBA
- CHMP3 (charged multivesicular body protein 3): part of, IBA; IEA
- CHMP4A (charged multivesicular body protein 4A): part of, IEA; IBA
- CHMP5 (charged multivesicular body protein 5): part of, IBA
- CHMP6 (charged multivesicular body protein 6): part of, IEA

GO term: ESCRT III complex
A complex with membrane scission activity that plays a major role in many processes where membranes are remodelled - including endosomal transport (vesicle budding), nuclear envelope organisation (membrane closure, mitotic bridge cleavage), and cytokinesis (abscission).
Identifier: GO:0000815
Parent terms: is a ESCRT complex; is a membrane protein complex; part of endosome membrane
